Intermittent Maple Syrup Urine Disease
Homo sapiens, DisGeNET, curated associations

UMLS: C0268569
Class: Disease or Syndrome

Associated genes (5):
- BCAT2 (branched chain amino acid transaminase 2): score 0.30; CTD; 1 papers
- BCKDHA (branched chain keto acid dehydrogenase E1 subunit alpha): score 0.30; CTD; 0 papers
- BCKDHB (branched chain keto acid dehydrogenase E1 subunit beta): score 0.30; CTD; 0 papers
- DBT (dihydrolipoamide branched chain transacylase E2): score 0.30; CTD; 0 papers
- PPM1K (protein phosphatase, Mg2+/Mn2+ dependent 1K): score 0.30; CTD; 0 papers
